GO term: cytoophidium
Species: Danio rerio
Database: Gene Ontology annotations
Description: A filamentous, membrane-less subcellular structure composed primarily of polymerized metabolic enzymes, most notably cytidine triphosphate synthase (CTPS). Cytoophidia are evolutionarily conserved structures found across archaea, bacteria, and eukaryotes.
Identifier: GO:0097268
Parent terms: is a supramolecular fiber
Aspect: cellular component
Evidence codes: IBA biological aspect of ancestor

Genes annotated directly (1):
- ctps1a (CTP synthase 1a): is active in, IBA
